Organism: Homo sapiens
Source: Enrichr library PFOCR Pathways 2023
Set type: genes read from a pathway figure of a published paper
Resource: https://pfocr.wikipathways.org/

Genes (17):
- PAX6 (paired box 6)
- PDE6D (phosphodiesterase 6D)
- PAX3 (paired box 3)
- LHX5 (LIM homeobox 5)
- PAX7 (paired box 7)
- MAK (male germ cell associated kinase)
- SLC7A14 (solute carrier family 7 member 14)
- SCGN (secretagogin, EF-hand calcium binding protein)
- GABRA2 (gamma-aminobutyric acid type A receptor subunit alpha2)
- THRB (thyroid hormone receptor beta)
- CACNA2D3 (calcium voltage-gated channel auxiliary subunit alpha2delta 3)
- EBF1 (EBF transcription factor 1)
- PROX1 (prospero homeobox 1)
- TMTC2 (transmembrane O-mannosyltransferase targeting cadherins 2)
- FOXN4 (forkhead box N4)
- RXRG (retinoid X receptor gamma)
- GABRA6 (gamma-aminobutyric acid type A receptor subunit alpha6)

Gene list: PMC8012850 F6
Study: PMC8012850
